PMC10931763__F8
Homo sapiens, Harmonizome dataset PFOCR Pathway Figure Associations 2024

“Component–gene–pathway” network (Pathway Figure Optical Character Recognition, )

Study: PMC10931763
Link: https://pfocr.wikipathways.org/figures/PMC10931763__F8.html
Set type: pathway
Association: protein-pathway associations extracted from figures in published literature
Measurement: association by literature curation

Genes (37):
ADRB2 AKT1 BCL2L1 CASP3 CSF1R CTSB CYP2D6 DRD1 DRD2 EGFR FGFR1 HPSE HTR2A HTR2B IGF1R IL2 ITGA4 JUN MMP1 MMP13 MMP9 NR3C1 NTRK1 NTRK2 PDE4D
PIK3CA PLG PPARA PPARG PTGS2 RB1 S1PR1 STAT3 TERT TRPV1 VDR VEGFA
